Organism: Homo sapiens
Source: Human Phenotype Ontology gene annotations

Genes with this phenotype in their diseases (24):
- BMPER (BMP binding endothelial regulator): Diaphanospondylodysostosis (ORPHA:66637, very frequent); diaphanospondylodysostosis (OMIM:608022)
- CCDC22 (CCC complex scaffolding subunit CCDC22): 3C syndrome (ORPHA:7, occasional)
- DMRT2 (doublesex and mab-3 related transcription factor 2): spondylocostal dysostosis 7 (OMIM:621523, 1/1)
- DONSON (DNA replication fork stabilization factor DONSON): microcephaly-micromelia syndrome (OMIM:251230)
- DPYSL5 (dihydropyrimidinase like 5): 3C syndrome (ORPHA:7, occasional)
- FBN1 (fibrillin 1): Shprintzen-Goldberg syndrome (ORPHA:2462, occasional)
- FLI1 (Fli-1 proto-oncogene, ETS transcription factor): Jacobsen syndrome (ORPHA:2308, frequent)
- FUZ (fuzzy planar cell polarity protein): Caudal regression syndrome (ORPHA:3027, occasional)
- HES7 (hes family bHLH transcription factor 7): spondylocostal dysostosis 4, autosomal recessive (OMIM:613686, 1/2)
- IFT43 (intraflagellar transport 43): short-rib thoracic dysplasia 18 with polydactyly (OMIM:617866, 1/2)
- MYF5 (myogenic factor 5): ophthalmoplegia, external, with rib and vertebral anomalies (OMIM:618155, 1/3)
- PAICS (phosphoribosylaminoimidazole carboxylase and phosphoribosylaminoimidazolesuccinocarboxamide synthase): PHOSPHORIBOSYLAMINOIMIDAZOLE CARBOXYLASE DEFICIENCY (OMIM:619859, 1/2)
- PTPN11 (protein tyrosine phosphatase non-receptor type 11): LEOPARD syndrome 1 (OMIM:151100)
- ROR2 (ROR family WNT receptor 2): autosomal recessive Robinow syndrome (OMIM:268310)
- RSPO2 (R-spondin 2): Tetraamelia-multiple malformations syndrome (ORPHA:3301, frequent)
- SIX6 (SIX homeobox 6): anophthalmia/microphthalmia-esophageal atresia syndrome (OMIM:206900)
- SKI (SKI proto-oncogene): Shprintzen-Goldberg syndrome (ORPHA:2462, occasional)
- SOX2 (SRY-box transcription factor 2): anophthalmia/microphthalmia-esophageal atresia syndrome (OMIM:206900)
- TBX4 (T-box transcription factor 4): Tetraamelia-multiple malformations syndrome (ORPHA:3301, frequent)
- TBX6 (T-box transcription factor 6): Autosomal dominant spondylocostal dysostosis (ORPHA:1797, occasional); spondylocostal dysostosis 5 (OMIM:122600, 15/23)
- VANGL1 (VANGL planar cell polarity protein 1): Caudal regression syndrome (ORPHA:3027, occasional)
- VPS35L (VPS35 endosomal protein sorting factor like): 3C syndrome (ORPHA:7, occasional)
- WASHC5 (WASH complex subunit 5): Ritscher-Schinzel syndrome 1 (OMIM:220210); 3C syndrome (ORPHA:7, occasional)
- WNT3 (Wnt family member 3): Tetraamelia-multiple malformations syndrome (ORPHA:3301, frequent)

Further genes annotated to more specific terms (47):
ALDH1A2, ATP6V1B2, ATR, B3GALT6, B3GAT3, B4GAT1, BMP2, CASZ1, CEP152, CHST3, CPAP, CPLANE1, DNMT3A, FGF4, FLNB, GABRD, GPX4, HDAC6, HNRNPR, HSPG2, KCNAB2, KYNU, LBR, LUZP1, MMP23B,
NALCN, NFASC, NUP88, PDPN, PRDM16, PRIM1, PRKCZ, RERE, RNU4ATAC, RPS19, RRAS2, SCUBE3, SNRPB, SOX9, SPEN, SRCAP, TBC1D24, TBCK, TBX5, TOR1A, UBE4B, WNK3

Phenotype: Missing ribs
A developmental anomaly with absence of one or more ribs.
Identifier: HP:0000921
Synonyms: Absent ribs; Decreased rib number
Parent terms: is a Aplasia/Hypoplasia of the ribs
Child terms with annotated genes: 11 pairs of ribs (50); 10 pairs of ribs (1)
